Gene list: hyal1
Organism: Homo sapiens
Source: Harmonizome dataset GeneRIF Biological Term Annotations
Set type: biological term
Association: gene-biological term associations from literature-supported statements describing functions of genes
Measurement: association by literature curation
hyaluronoglucosaminidase 1. This gene encodes a lysosomal hyaluronidase. Hyaluronidases intracellularly degrade hyaluronan, one of the major glycosaminoglycans of the extracellular matrix. Hyaluronan is thought to be involved in cell proliferation, migration and differentiation. This enzyme is active at an acidic pH and is the major hyaluronidase in plasma. Mutations in this gene are associated with mucopolysaccharidosis type IX, or hyaluronidase deficiency. The gene is one of several related genes in a region of chromosome 3p21.3 associated with tumor suppression. Multiple transcript variants encoding different isoforms have been found for this gene. [provided by RefSeq, Jul 2008] (NCBI Entrez Gene Database, 3373)

Genes (13):
BMP7, CHI3L1, CTDSPL, HABP2, HAS1, HYAL1, HYAL2, HYAL3, ITGA9, NAA80, NPRL2, RASSF1, SERPINE1
